GO term: nicotinamide phosphoribosyltransferase activity
Species: Macaca mulatta
Database: Gene Ontology annotations
Description: Catalysis of the reaction: diphosphate + nicotinamide mononucleotide = 5-phospho-alpha-D-ribose 1-diphosphate + H+ + nicotinamide.
Identifier: GO:0047280
Parent terms: is a pentosyltransferase activity
Aspect: molecular function
Evidence codes: IBA biological aspect of ancestor; IEA electronic annotation

Genes annotated directly (1):
- NAMPT (nicotinamide phosphoribosyltransferase): enables, IEA; IBA
